endomembrane system
Aspergillus nidulans FGSC A4, Gene Ontology annotations

A collection of membranous structures involved in transport within the cell. The main components of the endomembrane system are endoplasmic reticulum, Golgi bodies, vesicles, cell membrane and nuclear envelope. Members of the endomembrane system pass materials through each other or though the use of vesicles.

Identifier: GO:0012505
Parent terms: is a cellular anatomical structure
Child terms with annotated genes: nuclear envelope (75); endosome (117); endoplasmic reticulum (374); Golgi apparatus (195); clathrin-coated pit (6); transport vesicle (22); retromer complex (6); spitzenkorper (5); nuclear outer membrane-endoplasmic reticulum membrane network (247)
Aspect: cellular component
Further genes annotated only to more specific terms: 608
Evidence codes: IBA biological aspect of ancestor; IEA electronic annotation

Genes annotated directly (5):
- ANIA_02169 (syntaxin family protein): is active in, IBA | located in, IEA
- ANIA_05770 (putative endoplasmic reticulum DnaJ domain protein Erj5): is active in, IBA | located in, IEA
- ANIA_06986 (calcium/hydrogen antiporter): is active in, IBA | located in, IEA
- ANIA_08488 (palmitoyltransferase YKT6): is active in, IEA
- pmt2 (dolichyl-phosphate-mannose-protein mannosyltransferase pmtA): is active in, IEA

Genes annotated directly: located in, IEA (84):
ANIA_00112 ANIA_00165 ANIA_00206 ANIA_00347 ANIA_00372 ANIA_00393 ANIA_00471 ANIA_00487 ANIA_00571 ANIA_00580 ANIA_00791 ANIA_00861 ANIA_00953 ANIA_01154 ANIA_01161 ANIA_01297 ANIA_01306 ANIA_01334 ANIA_01574 ANIA_01607 ANIA_01766 ANIA_02015 ANIA_02480 ANIA_02738 ANIA_03029
ANIA_03049 ANIA_03472 ANIA_03643 ANIA_03681 ANIA_03821 ANIA_04071 ANIA_04095 ANIA_04180 ANIA_04235 ANIA_04716 ANIA_04778 ANIA_04990 ANIA_05127 ANIA_05198 ANIA_05519 ANIA_05641 ANIA_05668 ANIA_05692 ANIA_05743 ANIA_05768 ANIA_05821 ANIA_05881 ANIA_05900 ANIA_05950 ANIA_06115
ANIA_06216 ANIA_06531 ANIA_07112 ANIA_07147 ANIA_07173 ANIA_07314 ANIA_07510 ANIA_07679 ANIA_08171 ANIA_08194 ANIA_08291 ANIA_08421 ANIA_08875 ANIA_10076 ANIA_10160 ANIA_10313 ANIA_10345 ANIA_10508 ANIA_10682 ANIA_10804 ANIA_10849 ANIA_10878 ANIA_11087 azgA cdc42
ctpA digA gup1 kexB ncr1 rhbA sit1 snf7 snx41

Genes annotated directly: is active in, IBA (18):
ANIA_02474, ANIA_04329, ANIA_11126, ANIA_06874, hrdA, ANIA_03842, dscA, ANIA_04939, ANIA_04551, ANIA_00954, ANIA_04915, ANIA_04281, ANIA_07602, ANIA_03434, tlgB, ANIA_06601, ANIA_09526, ANIA_04416
